Set: 17597811-SuppTable6
Species: Homo sapiens
Database: Harmonizome dataset GeneSigDB Published Gene Signatures
Study: PMID:17597811
Link: http://genesigdb.org/genesigdb/signaturedetail.jsp?signatureId=17597811-SuppTable6
Set type: PubMedID
Association: gene-PubMedID associations by PubMedID of publication reporting gene signature
Measurement: association by data aggregation

Genes (696):
ABCA7, ABCA8, ABCB1, ABCC4, ABHD10, ABHD17A, ABHD2, ABR, ACACA, ACTR2, ADARB1, ADCY7, ADCY9, ADK, ADRB2, ADRM1, AGRN, AK2, AKAP9, AKR7A2, AKR7A3, AKT2, ALAD, ALDH3A2, ALDH3B1,
ANKLE2, AP1B1, AP1S2, APBB1IP, APOBR, APOC2, APP, ARAP2, AREG, ARFGEF1, ARHGAP1, ARHGAP11A, ARHGAP45, ARHGEF3, ARHGEF40, ARL6IP5, ARPC2, ARPC4-TTLL3, ASPSCR1, ASS1, ASXL1, ATG3, ATP1B1, ATP2A2, ATP2A3,
ATP2C1, ATP6V0C, ATP6V0E1, ATP6V1D, ATP8B4, ATRX, ATXN1, B4GALT6, BAALC, BAIAP3, BARX2, BATF, BCAP29, BCAT1, BCRP6, BEGAIN, BEST1, BID, BLOC1S1, BMAL1, BMI1, BRD8, BTG3, BTN3A3, C11orf21,
C1RL, CACNG5, CAMKK2, CAND2, CAPG, CASP1, CAT, CAVIN1, CBFB, CCL23, CCND3, CCNG1, CCR1, CD1E, CD200, CD2BP2, CD300C, CD302, CD34, CD3D, CD96, CD99, CDC42EP3, CDH16, CDH4,
CEBPA, CEBPG, CEMIP, CEP164, CEP170P1, CERS4, CES1, CETP, CFDP1, CHD1L, CHD3, CHI3L1, CIAO1, CKB, CLASP2, CLCN7, CLIC4, CLMN, CLN3, CLTB, CLTCL1, CNIH4, CNPY3, COLGALT1, COMMD4,
COMMD8, COQ2, COX8A, CSAD, CSN3, CSTA, CTBS, CTDSPL, CTSA, CTSL, CXCL2, CXCL8, CXCR2, CXCR4, CYBA, CYP2E1, CYP4F2, CYTH4, CYTL1, DAB2, DACH1, DAPK1, DBN1, DCPS, DCUN1D4,
DDT, DDX23, DDX49, DENND2D, DEPTOR, DEXI, DHRS3, DHRS7B, DLEU1, DMAC2, DMXL1, DNAH2, DNAJC1, DNAJC12, DNPH1, DNTTIP2, DPEP2, DPT, DUSP14, DUSP7, EAF2, ECHDC2, ECI1, EDN2, EEF1D,
EFCAB6, EFHD2, EGFL7, EGR3, EHBP1L1, EIF2AK2, EIF4E2, EIF4EBP2, ELF3, ELF4, ELMO1, ELMO3, EML2, ENDOD1, ENO1, EPS15, ESPL1, EVI2B, EXOSC4, FADD, FAH, FAM120A, FAM171A1, FAM53B, FBP1,
FBXW4, FCGR1A, FDFT1, FES, FEZ1, FGFR1, FLNA, FOSL2, FRAT2, FSCN1, FUT7, FXYD6, FZD2, GAA, GALNT1, GAS7, GGT5, GIT2, GLG1, GLS, GLYR1, GNA12, GNA14, GNPTAB, GNS,
GOLGA8IP, GPS2, GRB2, GRIK5, GRK6, GRN, GSDMB, GSK3B, GTPBP1, GTPBP3, GTSE1, H1-0, HACD1, HCK, HCLS1, HDAC6, HEMK1, HEXB, HGF, HIC2, HIF1A, HINT1, HIP1, HIP1R, HIRIP3,
HLA-DRB4, HMGN4, HNRNPA1, HNRNPA1P3, HNRNPU, HNRNPUL1, HOXA10, HOXA4, HOXA5, HOXA6, HOXA7, HOXB9, HPGD, HPGDS, HS2ST1, HSD17B12, HSPA1B, HTATIP2, HTR1F, HYAL2, HYPK, ICOSLG, ID2, IER2, IFI16,
IFI44, IFITM1, IGF2R, IGFBP7, IGFLR1, IKBKB, IKZF1, IL10RB, IL17RA, IL1RN, IL2RA, IL6R, IQCE, IQGAP1, IRAK1, ISG20L2, ISOC1, ISOC2, ITGA7, ITGAL, ITGAV, ITGAX, ITGB2, ITGB7, ITM2A,
JAK1, KATNB1, KCTD13, KDM5B, KHDRBS1, KHNYN, KIAA0930, KIFAP3, KIR3DL2, KLC1, KLRK1, KMT2A, KNOP1, KPNA1, KRI1, KRT10, KRTAP5-8, KTN1, KYNU, L1TD1, LAIR1, LAMA5, LAMB2, LAMC3, LAMP1,
LAMP2, LAPTM5, LAT2, LAX1, LCP1, LEPROTL1, LGALS1, LGALS3BP, LGR5, LHFPL2, LILRA1, LILRA2, LILRB2, LILRB4, LNPEP, LOXL1, LRFN4, LRP10, LRRC20, LRRC8B, LRRN2, LST1, LTB4R, LUZP1, LYRM1,
LYSET, M6PR, MACF1, MACIR, MAGEF1, MALT1, MAN1A1, MANSC1, MAP2K2, MAPK13, MAPKAPK2, MAPRE2, MAST4, MATR3, MAZ, MBNL1, MCF2L, MCTP2, MDK, MED8, MEIS1, METAP1, METTL25B, MFN2, MFSD1,
MGAT5, MGST2, MICAL1, MLLT10, MMP2, MN1, MPL, MPPE1, MR1, MRC1, MROH7, MRPL35, MRPS2, MRPS22, MSMB, MSRB1, MUC4, MVB12B, MYH11, MYO1F, MYO5C, MYRF, N4BP2L2, NAA16, NAGA,
NAGPA, NBL1, NCF1, NDUFB8, NDUFC1, NDUFS7, NEDD4, NET1, NHERF2, NINJ2, NIPBL, NIT2, NKG7, NKIRAS2, NLRP3, NME4, NONO, NPM1, NPR3, NR2F2, NRGN, NSFL1C, NTRK2, NUDT11, NUP210,
NUP50, NUP62, NXPE3, OAZ1, OCEL1, OGG1, OLA1, OLFM4, OSBPL1A, OSBPL8, P2RX3, P4HB, PAGR1, PARL, PBX3, PCNX1, PCYT1A, PDCD4, PDIA5, PECAM1, PEX3, PGF, PI4KB, PIGP, PILRA,
PIP4K2C, PITPNA, PITPNB, PKM, PLA2G4A, PLAUR, PLD3, PLEC, PLEKHB2, PLIN3, PLOD1, PLPBP, PLSCR3, PLXNB2, PLXNC1, PMAIP1, PML, PMM1, POLD4, POLE, POLH, POLR2J3, POU4F1, PPIF, PPL,
PPP1R16B, PPP1R2, PPT1, PRF1, PRKCD, PRKCH, PRKCQ, PRMT2IP, PRRG4, PSD4, PSEN1, PSMB8, PTAFR, PTGIR, PTHLH, PTK2B, PTMS, PTP4A3, PTPN14, PTPN22, PTPN9, PTPRCAP, PUDP, PYCARD, PYCR1,
RAB11A, RAB29, RAB3D, RAB4B, RAB6A, RAC2, RALGDS, RANBP2, RANGAP1, RANGRF, RASL10A, RASSF2, RASSF4, RASSF7, RBKS, RBM47, RBPMS, RECK, REPS1, RER1, RFC5, RFX2, RGS14, RHOH, RIMS1,
RIPOR1, RMND5B, RNASE2, RNASE3, RNASE6, RNF167, RNF19B, RNPEPL1, RPL36, RPP40, RPS6KA1, RPS6KA2, RRBP1, RRP7A, RSPH6A, RUNX1, RUNX1T1, RXRA, S100A4, S100A6, SAC3D1, SAFB2, SCN2A, SCPEP1, SDF4,
SDHD, SEC23B, SEL1L3, SELPLG, SEPHS2, SEPTIN11, SEPTIN9, SERP1, SERPINE2, SESN1, SFMBT1, SH3GLB2, SINHCAF, SIPA1, SIPA1L1, SIRPA, SIRPAP1, SIRPB1, SLA, SLC12A4, SLC15A2, SLC16A3, SLC17A5, SLC17A9, SLC18A2,
SLC1A4, SLC24A3, SLC25A44, SLC27A3, SLC31A1, SLC36A1, SLC44A4, SLC52A2, SLC67A1, SLC68A1, SLC7A1, SLC8B1, SLC9A6, SMCO4, SMIM8, SMPD1, SMYD2, SNRNP25, SNX10, SORL1, SPARC, SPG21, SPI1, SPRY1, SRGN,
SRI, SRRT, ST18, STAM, STAMBP, STAP1, STAT4, STAT5A, STAT5B, STK32B, STOM, STS, SUPV3L1, SYK, SYNCRIP, SYNGR2, SZRD1, TADA3, TAF1B, TASL, TBCD, TBL2, TBXA2R, TDRD7, TEAD4,
TEX10, TEX11, TFEB, TFPI, TGFA, TGFB1I1, TGFBR2, TGFBRAP1, TGOLN2, THAP11, THBS4, THTPA, TIE1, TIGAR, TIMM17B, TK2, TM4SF1, TMEM126B, TMEM268, TMPO, TNFAIP2, TNFRSF10B, TNFRSF21, TNFRSF25, TNFRSF4,
TNFSF13, TNPO2, TNPO3, TNS3, TOLLIP, TOR1AIP1, TPD52, TPP1, TRABD, TRAF3IP3, TRAPPC10, TRAV13-2, TREX1, TRH, TRIM16L, TRIM24, TRIM38, TRIM44, TRMT1, TRPM4, TSPAN7, TTC3, UBE2E1, UBR5, UGGT1,
UNC119, UPB1, UPF1, UQCRC1, USP34, VAV3, VGLL4, VPS37C, WASF1, WDR59, WHAMMP2, WWC3, YES1, YKT6, ZDHHC13, ZNF16, ZNF318, ZNF446, ZNF544, ZNF592, ZNF85
